Organism: Homo sapiens
Source: DisGeNET, all sources
Class: Pathologic Function

Score 0.1 to 0.3 (6):
APOB, LDLR, LDLRAP1, ABCG5, ABCG8, PCSK9

Disease: Abnormality of nervous system physiology
UMLS: C4022811
